SP140 (SP140 nuclear body protein) (part 2 of 3)
Homo sapiens, TFLink, small- and large-scale evidence

Targets, continued:
CPLX2, SNTB2, PXT1, GRM2, C20orf144, CHAF1B, AGBL2, ZC3HAV1, EGLN2, COA4, MRPS31, TMEM174, TTLL3, C11orf16, FXYD5, CTXND1, DNM3, IGFBP3, LCK, ALOX5, BOC, DYRK1B, CAMK2B, GSDME, NEDD8,
PRSS53, OMA1, ZSCAN18, TATDN1, NFYB, DCLK2, KRT80, PARP16, FDX2, SACK1B, DUSP14, OVCH1, SRRM3, CDC42EP1, UBE2J2, ZDHHC11B, MAP3K6, ZNF215, CYB561, DNAH7, TMEM164, ETV6, H1-6, ZHX3, IZUMO1,
LCN2, TUBG1, PHF2, C7orf25, CAMTA1, ATP5MF-PTCD1, ATXN3, PEX3, TGS1, MTFR1L, KLF13, XPOT, IKBKG, HEXIM1, ABLIM2, PRKACB, POLA1, SEC31A, NFASC, ZNF682, ABCC1, SMTN, CDC27, RABL6, TRAPPC3,
SPRY4, FCHO1, CCDC194, NCCRP1, SELENOS, GJA5, ZNF317, IFT74, RUSF1, SLC26A11, TAGLN3, ZMAT4, GTF2E1, MALT1, LACTB2, SSB, TRABD2B, PMM2, SEMA4F, CNDP1, PGBD5, CYP4F11, C2CD2, DRC12, RFLNA,
KRT13, ADORA1, GSTM4, KCMF1, RABEP1, NUP43, DUS2, DNAAF19, GTF2H1, BRIX1, B3GAT1, TUBD1, LPIN3, ARFGEF2, PC, EBF1, SLC45A4, SPTB, WDR1, HAGH, HNF4G, FAM120AOS, SPIRE2, TCF7L2, ZNF83,
XPO7, ZFP69B, LYN, PRSS16, DDX53, CBLN2, NOL4L, MORN2, KCNA2, TTLL13, POT1, ARHGEF37, NUDT6, VPS26B, CCM2L, EVI5L, MTERF1, SCLY, PABIR3, CPXM1, PPP2R5C, MLH3, TNIP1, HMGCR, YIPF1,
SP9, GRHL3, GLB1L, NEK8, DIXDC1, ZNF500, CDK4, MFHAS1, ARMC3, NUMA1, ZFR, CAGE1, DNAH8, GPR137C, CST9, KIF18B, OPA1, DNAJA4, CSNK1D, KLHL26, ANKRD54, CEP44, EFR3B, ASS1, BNC1,
NDRG1, NKX6-3, ACYP1, TRAF7, GMNC, WNT8A, CBX5, NEDD8-MDP1, AGTRAP, GLDN, PSTK, PDIA3, PCDHA7, ITGA9, OSM, MKNK1, POLL, SLFN11, DHRS7B, COL23A1, KAT8, MAN2A2, FASTKD3, MAP3K12, ST8SIA4,
CCDC127, PGAP3, SMURF2, CDKN2A, KLK7, KDM4B, TFAP2A, HOXB8, COG2, MRPL55, CWC15, ARL6IP4, METTL5, TRIM45, HMGB1, ANO7, ARHGAP44, LCE3A, HIF3A, DNALI1, METTL22, TMA16, ODR4, SERPINA1, RBM25,
LRSAM1, IQGAP3, NDUFAF4, FST, ILF2, SPX, MED13L, OLIG2, RASGRP2, PYCR2, OTOF, PTPDC1, KCND1, MAP3K15, ECD, RAD51AP1, GUCA1A, PINLYP, CTNNBL1, RAD51B, IL32, COL13A1, FEN1, EFCAB5, WBP1L,
RPRD1B, DNM1, ALDH3B2, C6orf62, SMYD2, MPC1, MAD2L2, MST1R, PSMG1, DDI2, MESD, GOLGA7B, SDF2, RIMS4, ESF1, HSF1, CDCA7L, CIMAP1D, ZNF436, TFRC, FAM216A, MARVELD1, WDR12, GRIN2B, SMAD3,
VIM, TENT4A, MIGA2, SNX32, EXOC1, UCN3, SPEF2, SLF2, ABHD1, DHX35, MED8, MGAT4A, IGF2BP3, PPP2R5E, TNFRSF4, CYP4F8, TMPRSS5, DIAPH1, LYRM1, UBN1, JPT1, RUNDC3A, SPACA1, NDUFV1, CCL19,
TRIM41, IL1RN, ZNF774, ZCRB1, BCL2L12, DIS3L2, ZSWIM5, NRAS, ROCK2, MED16, IL5, IL10RA, LYPD5, PHLPP2, ZNF154, GPNMB, TMEM126B, COPS7B, ATP6V0A4, TUBA4B, CALB1, LTK, YIPF6, STAU2, LARS2,
RAB30, CWH43, CHRNA3, TSPAN19, PHF12, PDE7B, TNNI3K, NFE2, SERPINH1, SKIC3, ZNF222, EML5, RPL9, CKMT2, SDHB, CTC1, DOT1L, FABP6, SLC1A6, BARX2, INTS15, PTPRH, DNAJC11, ATXN1L, IL17REL,
TMEM63A, ZDHHC5, MMP2, TRIM44, PROX1, RNF17, MYCBPAP, CYTH4, HOXA11, SLC1A5, COPS6, PGAM5, SPRTN, RIMS1, ACAD11, SPATA21, SNRPA1, POFUT1, TAF9B, PKLR, CXorf38, NR2C2, ISCU, YEATS2, NUP58,
ADAMTS9, GSPT1, INPP4A, IGSF11, MAST4, SLC44A1, ANXA2, DGKD, EIF2AK1, HPS5, ZC3H3, JAKMIP1, PRKRA, CKB, UBTD2, CCL22, PITPNB, EPS8L2, SLC39A6, MYL6, COX15, RNF13, YIF1B, PDCD2, RORA,
KLK9, ALDH1A3, MMUT, CFAP97, TP53BP2, FAM222B, KLHL20, RPP40, SLC6A14, FBXO6, KRT40, RYR1, ATP2B3, ZBTB35, SLC39A4, SNRNP40, RASGEF1A, OVOL2, MEOX2, MAGIX, PLCB2, FLT3LG, AP3D1, CXXC5, P2RX4,
CACNG5, TMTC4, IRX5, CHMP4C, TPRKB, BIVM, ARHGAP1, PIP4K2B, SSR2, KRTDAP, ECI2, C19orf47, MPHOSPH6, SLC22A15, TAMM41, ALG2, TMEM213, EIF4A1, ARHGAP6, PLCD4, FGD6, SCMH1, ZNF250, GARNL3, ZNF383,
LEF1, TOR1AIP1, ITFG2, COMMD3-BMI1, MISFA, FAM110A, BTBD3, RSPH14, PIGW, REPS1, PARP9, KRT7, LRRC8D, ZNF750, SUMF2, P2RX6, JAZF1, USP2, SLC41A3, SPATA17, PNPLA8, KMT5A, LONP2, ZMIZ2, PRICKLE3,
TLE1, C16orf86, S100A2, PSMG3, CCDC6, OSBPL10, ELAVL1, MASTL, IGSF23, ZNF696, CHADL, REPS2, ZFAND1, SPAG17, COPG2, SP110, MECP2, LRR1, PARD3B, NDUFB3, PLEKHH1, IL20RA, GATB, DR1, CATIP,
RRP1, MIR9-1HG, PTTG1IP, ARAP3, TNNC1, TMPRSS2, DDX42, BLOC1S2, VPS39, APBA2, LGMN, GSDMA, DIO1, COG1, LGALS8, FBXO38, DTL, FBN2, HMOX1, FTCD, KIF2C, PROSER3, ERI3, NTN1, IMMP1L,
CHD7, CFAP61, PNO1, SPSB4, LRRC28, SMUG1, FMO1, ABCG2, DHX15, HIF1A, WNT10A, BCAM, PHAF1, GATA1, LRRC36, PLEKHG4B, VCF1, NEFM, TRNAU1AP, TACR3, ATAD3C, CCDC191, PEX5L, KRTAP5-5, TZMP1,
CDKL2, LRP5, PHF10, ERP44, RABGEF1, MLKL, FEZ2, PPP1R16B, HLF, GCLC, ZNF559, SCOC, ZNF410, SSPN, MTTP, ACD, SDCCAG8, PRPF18, ZNF732, CRISP2, NAA60, STEAP2, CCNH, ZBTB24, ABCA3,
MAN2C1, ZSCAN5A, CACNG7, RCN2, CD9, SLC4A10, EFCAB12, SVOP, ZCCHC14, SRPX, PLEKHA5, TCEA2, RPL31, LCLAT1, WBP2, GSK3B, CBR1, IGSF5, GHRHR, ADAR, CEACAM1, PNOC, ZDHHC21, PIWIL2, CNTLN,
PDGFB, TMEM72, SDE2, ZYG11B, LRRC34, PIP5K1A, FAM228A, DLGAP4, CADM4, IGDCC4, EPB41L4B, CCT3, ARHGEF6, PLA2G15, CHCHD1, GYG1, FUS, PDIA6, SCNN1B, BPHL, TOPBP1, BCAN, PPARG, PHC2, KRT8,
VPS9D1, RPS15A, KLHL35, ARPC4, MISP, ATP5MF, RABAC1, CDKL1, CYP4F2, MRPL10, FBH1, APOBEC3B, AVIL, GRB14, SSH1, ALG6, LRP10, TCHP, PCDHGA3, BPIFA3, APH1A, MISO1, ADAM23, CELF4, NPY1R,
HADH, SORL1, ZNF181, IL15RA, PRRC1, C1QA, SYS1, RAB22A, RAVER1, KLHL34, UCP1, MED7, TRIM8, ATP6V1H, NPM1, YTHDC2, ESYT3, FLVCR2, RAB2B, PYURF, TRAIP, GSG1L, AMPH, SH3BGR, ATP2A2,
FAS, PIK3IP1, DNAH1, WFS1, MYH11, GNE, ANXA11, ZNF385A, KBTBD4, CD109, BUB1B, GPBP1, GARIN2, ZNF234, TRIP12, SNRPN, ADGRG4, CMTR1, SRSF2, TAS1R2, ADARB1, C12orf76, PLK1, RBM17, BOK,
BCAS3, CENPQ, RGL3, EEFSEC, HARS2, CALD1, KIF25, G2E3, CKS1B, EFNA2, CERS1, ADIPOR1, SH2D3C, HNRNPD, TEX35, TOR1AIP2, NAPSA, GSR, COX7A2L, CD22, EML3, AIDA, KLK6, SORBS2, SYCE1,
NSUN3, CACNG4, PAM, PROM1, CAMKK2, ADCK5, CFAP300, PBX3, HAUS4, IFT38, ZNF75D, SNU13, TNPO1, DCHS2, FAT1, BIN3, RAPGEF4, ADAD1, CCNO, STIM2, KLF3, PPP1R15A, PKN1, PSMD7, ATP7B,
ACAP2, GSK3A, TNFRSF13C, TCF7L1, CAPZB, DHODH, VEGFB, CH25H, CETN1, VPS37A, TXNRD3, PDGFD, PCDHGB6, PTPRJ, PRRG3, UBE2O, CRIPAK, PLEKHA6, RPL14, LANCL2, CEACAM7, TTC38, CUL5, CNEP1R1, RPS25,
PON1, NMD3, C8orf82, STARD10, IP6K2, TIA1, CEP120, VHL, TRIL, CFAP276, TESK1, ZIC1, NUDCD3, PACS1, LRRC25, CARM1, CYB5R4, DSCAM, ABCC11, HTR3D, TAC3, MTIF2, CDC14B, PDCL2, ASB2,
FRMD8, NMUR2, SLC25A37, USB1, INPPL1, HYDIN, TMEM123, CHURC1, CLCNKA, ISG20L2, NCALD, SMIM8, ADPRHL1, EBI3, ASAH1, ANGPTL7, ARHGEF11, TVP23A, ZNF555, CHLSN, IFT25, ANXA2R, PHKG2, PIGL, TEX101,
TACC1, POLR3K, TANGO6, NDUFS5, LIPT2, PNPLA7, RFX5, IQGAP1, ADAD2, KANSL3, PTH2, CISD3, PI16, APBB2, MARCHF2, NLGN3, EIF3K, IVD, PPP1R17, ZNF384, ZSCAN23, NKX2-1, PVALB, EIPR1, FAF1,
TICRR, SNRNP200, TMBIM6, HSPA12A, CHUK, PPM1D, BAZ2B, RAB40B, SEMA3F, SLC2A5, PNLIPRP1, CASP9, HTATSF1, SPATA16, FKBP1C, NR2F1, TRIP13, PLXNA4, GLT8D2, C14orf93, NKPD1, KLHL28, MLPH, TM2D1, NAB2,
TTPA, UBE3D, VPS37B, RPL30, PROM2, KICS2, PDCD7, FHAD1, HOGA1, UBP1, CLEC1A, TNR, KCNK16, FGF9, WSB2, KIF21B, MRPL49, ARHGAP28, ADAM2, UGGT2, ANKRD45, TNFRSF1A, DDX23, ZFAND3, PLEKHA3,
HACD2, CCNDBP1, SMG5, HSF2BP, SLC7A1, KLK2, PGAP2, DDB2, L3MBTL1, SPDYA, ZFYVE21, CLN8, MGAT4B, RAB1A, TMEM217, CDKL3, ZNF334, FAM234A, ZNF770, KCTD19, RPL3, PRKAG1, AGBL4, GALNT1, S100P,
NDFIP2, ENPP6, SBNO2, ZNF529, DPP8, IQCN, PDLIM7, EMG1, CTDSP2, HELZ2, ALPP, ATP2B2, ADGRG6, SERPINA4, NCLN, SOFU1, KCNT1, FSTL1, TRPM2, PHLDB1, CCL17, CHD2, FAABTP, LENG1, RFT1,
L1CAM, TRIM24, ETNK2, SIGLEC7, SKIC8, MX1, ANKDD1B, UBA5, RELL2, RBFOX2, LBX2, B4GALNT3, RAP2C, EDC4, B3GNT4, DAB2, SRSF12, TRIM61, PISD, HMGCL, F2RL3, TNFRSF11B, NOL6, IFT52, CACNA1B,
FBXO3, GLB1L3, DUSP13B, CKLF-CMTM1, ZNF12, CSF2, NUP188, KCNK9, KLHL12, FAM221B, TENT5D, RAB13, MCM8, CNRIP1, RPL32, ANAPC13, ADAT2, TMEM39A, SNURF, MVP, ITPK1, CRTC3, MTARC1, C3orf86P, BEAN1,
ERLIN2, FGFR1, IFITM2, MSMO1, ADAT1, DTD1, ABCA8, CWC22, ZNF789, ROBO4, CTAGE1, RNF227, ZKSCAN7, USP8, WSCD1, ADAMTSL3, ALCAM, HDLBP, SLC52A3, NFIC, PLXNB3, ECHDC1, CYBA, TRIM5, ABCA2,
LNP1, NPHP3, OCRL, ACO1, MTMR10, SEMA6C, RHOBTB2, HSPA8, POLRMT, PTPRF, NAALADL1, SULF2, SETD6, CRLS1, DAGLB, PTK7, HDAC1, H1-0, DAB1, MRPL58, IDH3G, ERG28, ILDR1, PORCN, RAD1,
BICC1, TMEM275, ZNF641, PPIH, ZNF781, CDCA3, KDM2A, HTR4, TMSB15A, ATXN7L2, TMEM147, IGLV11-55, HMGCLL1, TMEM120B, TMEM14C, PRMT2, ARFRP1, CYP11B1, LRRC75B, TUBB4A, RAB36, NPHP1, EFR3A, ALPG, COA1,
CLMB, WFDC1, ZFP90, LEMD1, MT1B, CIT, TBX21, PARP4, MKRN3, LPP, TBC1D22A, SLC25A45, GLDC, PKIG, KLF1, CLDN16, GPD2, ZKSCAN8, GPS2, H2AZ1, CLU, DIRAS3, MYO1A, PIGBOS1, FURIN,
NQO1, SCAMP5, TARS1, ATP5MK, BBS2, CASC3, ABL1, SLC34A2, PALM2AKAP2, CFLAR, MAP7, ZKSCAN5, MOSMO, PALM3, BPIFB3, ACTMAP, JMJD7, BLTP2, SLC25A51, RASA1, ATP5F1A, SHC4, SMARCA2, B3GALNT2, PSMC1,
FLII, S100A5, LETM2, LGALS4, PHACTR4, HSPA13, SGTA, CNNM4, TMED2, SERTAD2, ZNF740, PRSS33, SGK2, BRD8, TDRD1, CALM3, ATIC, MAN1A2, LIN54, SLC3A2, STK26, TNFRSF10A, IZUMO4, MAP7D1, KCTD2,
CAMK2G, SLC39A14, SCN9A, FGF11, RAI14, EXOSC9, ATP1B2, PXN, AK8, TMOD4, RLN3, HPCAL1, POLG, STRA6, ZNF441, ISOC2, RAD51AP2, AOC3, SLC2A11, MX2, GSN, ZNF426, SLC7A6, SLC25A24, SLC9A5,
SLMAP, LTBP2, HPSE, ARHGEF40, POLR1A, ZNF490, THOP1, THAP3, SAXO6, SLC27A3, MAPKAPK3, IFT88, CILP2, KLK3, TGIF2, ZNF568, TMOD1, SLC26A6, SMC5, GRIP2, TRIP10, FBL, SPATA13, NMS, C11orf71,
SORT1, SAXO5, TMEM263, KIF2A, MZT2A, PPP1R14A, FAM187A, ACTR6, TTC12, RNF223, CACNG8, CCDC157, SUGP1, UNC5A, PNPO, SLC16A1, GASK1A, DBT, EXTL2, LOXL2, EXOSC1, KDM6A, RRP12, PDGFRB, FMN2,
DNAI7, NUP85, DPP9, THSD4, AFF4, CPVL, WHRN, TLN1, BIRC3, TBX15, GALNT14, HRC, ATRN, KIAA0232, CHGA, MAP1A, CDCA5, PLK2, DAPL1, DLG4, BYSL, GPR85, EP400, C1orf146, CFAP73,
MRS2, PEX14, SLC30A10, NEIL1, KLK11, CDIPT, PPP3R2, ENTREP1, ABCG1, HOXD12, MEMO1, CAPRIN2, TSFM, SEMA4G, KCNQ3, ASTN1, ABCC4, GPR15LG, SPACA7, PAQR4, SPTSSB, PCNX3, ZNF235, BNIP3L, COLEC11,
LRAT, PRELID3A, GJC1, FAM186B, FHL1, ANAPC7, TPMT, ASCL2, GARIN6, TTC23, CREBZF, BHLHE41, SEC16A, GTF2A2, QTGAL, RRP36, MPV17L, RASL10B, ZEB2, TBX2, QRICH2, CXCL1, ADI1, TIE1, TRIM6-TRIM34,
RSAD1, GNA14, SH3PXD2B, ARSK, NR5A2, SYT5, AVEN, BCKDHA, PPP2R2B, GRM8, ARHGAP40, FBLN5, C2CD3, NDUFAF1, TRAPPC13, ABHD14B, OGFRL1, RPAP1, DHRS13, EFEMP2, USP7, ARFIP1, PRKCD, PHKA2, ZNF578,
POLR2M, PARP8, CPM, APBB1IP, ZNF706, WDFY4, HARS1, TMC6, SLITRK3, C1R, PSMD2, KDELR1, UBE2G2, MTF2, STK11IP, CEP126, SPRING, IGHD6-13, RARB, KLHL36, GDF7, DENND1B, GALR3, MCRIP1, IFT20,
TRMT10A, ST6GALNAC6, TTLL7, JHY, SPOP, OTX1, PABIR2, PIGQ, FAM227B, C19orf67, CORIN, TIMP1, LMOD1, SAMTOR, KBTBD8, OPRD1, NUPR1, ZNF729, PLEKHG7, CEP83, C8orf48, LDHAL6A, TMEM161A, TRIP6, CREB1,
TRUB2, ASB3, WTAP, CCDC97, SMIM10L2A, RIN3, BCS1L, ZNF333, NRG4, TPX2, DVL1, ATXN7L1, IGLV3-21, PET100, SLC43A1, PANK1, PCCA, CILK1, TPRG1, UFD1, GFI1, DHCR7, BSPRY, SPNS1, ATCAY,
KLC3, PRR5-ARHGAP8, PSMA7, C1QTNF9B, KCNC4, HEMK2, UBE2V2, TTLL9, TMEM138, TRBV3-1, PRKAR2B, FANCD2OS, HOXC6, IDUA, ZCCHC18, CECR2, PANX1, TMEM132E, STXBP1, ADCY6, RBM10, PCNX2, DENND4B, FZD6, LIF,
LRRN1, FAM111A, METTL6, FGF17, PLCD1, POLR2D, ADISSP, TROAP, MID2, ECT2L, TUT7, GLYCTK, SFI1, MTHFS, DCAF16, CDK5RAP3, USP53, C1S, TBR1, TIGD6, NUCLEOLIN, PPP2R3C, GOLM2, PPP1R21, ZNF532,
PPP2R1A, SEPTIN12, MOV10L1, ID3, PAXIP1, ESR2, SMG7, SHC1, ZDHHC17, MED13, BICD1, TMEM131, CEP15, CLDN10, ABTB1, PGS1, SRP54, EMC10, ONECUT1, PHTF1, RET, PKD1L2, GPRASP1, KNTC1, TLCD4-RWDD3,
LPIN2, GNAO1, MGLL, AP2M1, EMID1, FKBP8, SORCS1, ABTB2, SMC1B, STKLD1, IRAK3, RCN3, UROD, OFCC1, EHHADH, CARS1, TBC1D4, MGST1, COX14, FAM182B, FAM20A, HOXD11, SGCB, ITSN1, HENMT1,
IGSF10, ANAPC10, APOH, ADCY5, LRFN5, C5AR2, AUTS2, CNKSR1, DKK1, RSPH3, MPPE1, PEX2, IL40, ACER1, SNX30, USP29, ZNF346, MALRD1, IRF2, MVB12B, LRRC24, CALB2, CNBP, ACVRL1, EIF3L,
PHF8, NLRP12, TMEM272, KCNMB3, ACOT11, PRRG1, A4GALT, TBC1D8, ODC1, ICA1L, DOHH, ACTN2, CCDC102A, PML, RCAN2, TBC1D25, PSTPIP1, PRCC, STK16, MOCS2, KCNK6, TMEM167A, DENND3, NIT2, RARRES2,
POLR3F, ZNF653, PCSK7, PRR23E, ASPDH, ASL, CPT2, ASPH, SERPINB5, COPZ1, TIMCC, LILRB5, ATXN7, SMIM24, NAP1L4, RPLP0, ZFTA, MPLKIP, PKD2, TGM2, KBTBD6, PROK1, BCL3, ZDHHC11, UBE2V1,
RPTOR, ABCG4, RBFA, EPM2AIP1, TRIM62, DYRK1A, MT1A, HMCN1, PABPC1L, PLAT, RNF212, PADI4, SLC38A5, RRM1, EIF2B5, HERC6, PDZD9, CLUL1, WDR55, TDH, PLPPR5, ZNF506, LRRC71, SRPK2, HMGN3,
EIF4A3, PFN2, CALM2, PRKCZ, POU4F2, LIN52, ZNF707, DCTPP1, BUB3, CEP250, NSMCE4A, SRGAP1, PEMT, BSX, PPP6R3, PLS3, HEATR1, AGPAT4, NEK6, DDX25, MRPS35, PDZD2, MYO1H, RFX4, LTF,
EXOSC7, LHX9, CUL9, YJU2, UBE2R2, APTX, NRN1, CFAP100, LIG3, GTF3C6, RRM2, RNF149, LIPT1, NFKBID, CTSC, MYEOV, ZNF24, ZNF628, STAMBP, USP21, SYNC, ARID5A, RPL39, YIPF7, NGLY1,
SART1, SPMIP5, FARP1, SLC1A7, AKAP10, GLI3, NBL1, CTBP2, CLN6, CCDC30, FLCN, TPRN, CPA1, DENND6A, PPP6R1, LIAS, INTS1, DLD, SYPL1, UBE2I, BPIFB6, MBOAT7, NPAS2, ZZZ3, ANXA6,
ZFPM2, FAHD2A, TRMT2A, PGF, CSAD, PRPF38A, TMEM67, PELP1, KCNN3, NTN4, OR5C1, RESF1, GCC1, CHML, UCK2, SLC5A6, TSLIG3C, SDC2, C16orf89, DYSF, CDHR3, IFI27L1, PLXND1, NSUN6, LZTFL1,
STOML2, DRAM1, PEBP4, GPR180, NPHS2, SLC17A8, PHOSPHO2, GLP2R, ZZEF1, RGS22, SAMM50, PAPLN, PSEN2, UNC13B, WDR90, CDC25C, HEXD, SLC9B2, ELAVL2, AKAP8L, IMMP2L, PSMF1, U2SURP, PIK3AP1, RNF186,
ZNF41, GABPA, WDR24, ACE, CRYBG2, ERMP1, TTC21B, SPART, TMEM208, EEPD1, DDX3Y, PTK2B, DMRT1, KDELR3, ARMC9, NEU3, WDR72, ATP6V1B2, AGAP1, STUM, KCTD16, CKLF, CHRDL2, ST6GALNAC1, NME5,
DHX37, UBA1, PACSIN1, NFKBIB, YWHAG, KIF16B, BCAT2, UBE2L5, PRPH2, B4GALT2, MATK, GPBAR1, NSMCE2, LRRK2, TMEM237, TMEM154, SHOC1, JAK3, NT5DC2, CLASP2, GRAMD1A, SYCE1L, ZBTB1, GRK6, SIK3,
MCEE, FSD1, GDAP1, OCIAD2, ANG, SIX1, RXFP3, KCTD6, OTX2, DPM2, UMODL1, LRRC27, CNOT3, TUBA4A, OPCML, PFKP, OR8H2, ANKRD23, NIPSNAP3B, ENPP5, LMO2, LFNG, URGCP-MRPS24, RELB, PARP10,
TMEM220, CCDC88A, SYCP1, CEP72, RGS14, GGT5, ACSF3, IL6, EFNA1, CLCN5, ZNF132, CACNA1E, SVOPL, AFMID, SOX9, RBAK-RBAKDN, SUPT3H, AP3M1, FGF6, ACTB, SIDT2, NFE2L1, SLC25A31, DCDC2, AKAP8,
TMEM42, PXYLP1, GLB1, AOPEP, BIRC5, FRY, SYNE1, FSTL4, ZNF517, XPNPEP3, PSIP1, GUSB, AARS2, MUC16, SLC12A3, ALS2, RSPH1, MSL1, YME1L1, BAP1, KRT3, TMEM167B, SP140, NUP210L, CYBRD1,
ADIPOQ, PSRC1, ARX, RFESD, FARSA, DVL2, ABI2, CCNC, MRPL38, VPREB1, EXOC1L, FAN1, TBL3, PRCP, RFK, PFKM, GNPTG, KIF2B, SMG9, ZNF594, HOXA6, TTC6, FSAF1, ALOX12B, PPP1R13B,
ZNF300, ANKS6, PLD3, ZIC4, RIMKLA, ZPBP, TTLL12, SECISBP2L, BLK, PIGU, TRAPPC8, MFF, TTC3, MACROD2, TCF4, PLAAT3, CCL16, EPCAM, BIN2, DDX41, RPL8, RPGRIP1, FIG4, CAMKMT, PAK4,
RMDN1, FERMT2, AK5, MOB1A, PJA2, UQCRC2, TRAPPC11, CHIC2, ICMT, HRAS, ALDH6A1, TRIP11, PIK3R3, DNMT1, PARPBP, HAND2, INPP5J, CNIH3, HAS2, CYB561A3, IGKV6D-41, TRDMT1, EVA1B, P4HB, TMEM33,
OLFM1, SPICE1, CD101, ZFAND2B, RABGAP1L, RBL2, BRPF3, TRMT11, TAF5L, KMT2C, TMEM74B, TIGIT, ITGAV, FAM174B, NDE1, PLCG1, DCAF6, UBTF, LRP1, SCHIP1, KCNB1, METTL25, ANKEF1, CCNL1, RDH8,
CDC42BPB, UPK1B, TOP3B, CENPT, HSD17B14, ELFN2, CDHR1, JPH1, MLF1, PSMC3IP, TP53BP1, TSPYL5, SWI5, GCA, LIMA1, PAEP, SDK2, CABP4, LACTBL1, ERLIN1, LARP1, FAM81A, LTO1, KCNC2, FAM53C,
PLEK2, TRPC6, MINK1, BRSK1, RSRC2, CDK2, DUSP29, NSRP1, SMIM29, LSS, TUBGCP6, PFKFB2, PHF21B, ETF1, ZNF263, TEN1, CCS, ZNF891, HID1, PIGR, MSLNL, TDP2, EED, CPSF4L, XRCC6,
ARMC6, PLEKHG2, CCDC88B, MED28, KRT18, MAP3K3, PALS2, BACE2, C19orf38, UBR4, AIFM1, MED24, SQOR, GORASP1, SPIN1, GVQW3, ZNF526, BNIP3, GDF15, SDHD, DLGAP1, SMURF1, STAT6, HPF1, LYAR,
CHMP1A, MTHFSD, ITPKC, PMPCA, FAM167A, DNASE1L1, KLF17, BCL11A, FSIP2, SLC35A4, CENPP, B4GALT7, IL27, MEF2C, TIMM50, ZNF233, SLC39A1, RPL7A, NEURL1, MCM2, RILPL1, ZNF567, MAOA, YPEL1, PPP4R3B,
ZNF134, MYO1F, ADGRL1, PSMD10, PIK3R5, SPOCD1, CHMP3, ZCCHC17, MYO18B, ISG20, DCTN1, CCAR2, GSTM5, ZBTB25, PHF6, HSPA2, IMPG1, PARVG, FOXRED1, GRHPR, NEMP2, SMAP1, TMEM214, CACNA1D, KLHDC10,
TSGA10, SREK1, PAX6, TJP2, CDK5RAP1, ZHX1, LGALS1, NDUFS1, HEG1, ALKBH3, ELK4, RFFL, POLR2H, FHIP1B, PRR14L, BRCA1, TERB2, ZNF814, HOXD3, LDHB, ADRA1A, TECPR1, SPATA20, WNK3, UQCC2,
FNTA, CAPN14, CHRNA2, PPP1R3C, METTL15, NUDT5, HINT2, MRPL2, OR8B8, OXNAD1, TRIM9, CIRSR, PPFIBP1, ACVR2B, GSTCD, MMEL1, CLOCK, ZNF331, DYNLRB2, CBX6, ADAMTS3, MPZL2, RFC1, POLR2B, FAM89B,
C5orf63, CYRIB, EIF5B, PRKACA, IGFL4, AATF, PRDX3, PUM2, PRKCA, TRPM1, SLC35H1, AP2S1, TTC9, NARS2, TPD52L3, SENP1, HNRNPM, DPP7, DBNDD1, TRAF4, PIWIL4, MRPS22, RNF25, HEY1, XRCC5,
C3orf62, SLC51A, UBB, PHOX2A, STOX1, POU2F1, HOXD8, ANKK1, LOX, LEO1, SLC2A1, TRIM29, NADSYN1, RNH1, SOX7, BBS7, ANK1, PIANP, NDUFA7, PIK3R2, MTUS1, SPATA8, ZFP2, FAM13C, BRDT,
KRTAP12-1, ZMYND10, MAZ, DCC, PKP4, H2BC14, TAMALIN, MOB3C, TMEM232, B9D2, GNL2, SMIM26, KCNN4, RBM7, ENAH, NFKBIE, ZNF121, EPHX1, CACNB4, KDM2B, SLC37A1, TFAM, ILDR2, CPNE1, FANCL,
LMLN, ANGPTL8, TBC1D22B, SAXO2, PIK3R6, TMED1, SF1, ZNF496, CHN2, RGL1, BARHL1, LMO3, PHF5A, CD99L2, CDH11, B9D1, KCNJ9, ZNF200, KCTD13, EBF3, NIN, UQCRC1, ARPC1B, LINC03041, RIC3,
SMYD3, PINX1, ZNF205, AP5M1, SLC38A7, C22orf46P, TRUB1, NUP54, INPP5A, RUFY2, C5orf22, RPS19BP1, CDK5RAP2, NMRK2, MELK, ANKRD18B, FBXW9, GTF3C1, PNCK, AGBL1, TUBA1A, RALB, SCNN1G, NT5DC1, TERF2,
SUSD6, CLMN, NAV2, PTCRA, SKAP2, GTF2H3, UFL1, CITED4, CLIC5, SYT12, DOP1A, KEAP1, FAM162A, CAPN13, MBTD1, ZBTB4, PACRG, GVQW1, RELL1, ST6GAL1, MFNG, CGB7, TTI1, FAM227A, SMOC1,
SSTR3, FAM91A1, NLGN2, CRTAC1, MYB, PITPNM2, H2AC25, TIMM10B, MAGEB16, SEC16B, MCF2L2, MIMS1, C1QB, CEP70, HK1, SRA1, GGN, COX6A2, SVBP, POFUT2, TAF7L, WDCP, NUF2, GNB3, CYREN,
NPL, VPS13B, MGST3, LRRN2, MRPS2, FAT3, SLC22A14, ZNF280B, SLC22A11, VWDE, RANBP9, EPHA3, SUSD5, LINS1, PRKAA2, PRSS35, SPIN2B, SMIM10, DMPK, HK2, MTMR14, ZMYM2, BLM, QTMAN, SWT1,
RGS20, ING3, DDX27, MSANTD4, SH3BP1, TRMT6, PTPRZ1, KHDC4, CLDN14, SLC25A44, OCEL1, MORC1, GRIA4, DLAT, PHKG1, IHH, RARS2, TMEM221, STAM2, CNPY1, SLC13A4, CAMTA2, UGT3A1, ARL10, TP53I11,
PCNX4, UBOX5, ST18, FBXL3, USP6NL, GNAI2, GID4, KCNQ2, NEUROD2, CNTNAP5, CDK9, TMEM41B, UNC80, EPHB6, ERI2, MCOLN2, PKP2, ECSIT, FAM120A2P, SCN4A, STK17B, ATP2A3, EFCAB11, BECN1, CDKN2AIP,
ZBTB2, SELENOW, RCVRN, CLEC4F, SNRPF, ZNF33B, RAB3IL1, NUCB2, GPR157, SLC66A2, DOK6, KIAA0586, KRT4, TANC1, SP4, FANCB, ZHX1-C8orf76, TSHR, PABPC4L, HSPA6, PGBD1, TMPRSS9, CABP1, CCDC179, GREM2,
RMND5B, ADAM30, GPRIN2, IGSF21, ZDHHC15, SCARB2, RANBP1, GRAMD2B, ANKRD13D, LDHAL6B, CRMP1, KCTD18, CROCC2, ZNF850, ZFHX4, ZMAT3, PPP1R2C, NDEL1, SNTG2, PRDM5, ZNF473, RFX3, DPYS, NDST3, STAB2,
ATP5F1C, ZCCHC9, MPC2, ZNF821, PDE9A, PWP1, TMEM169, MTNAP1, MON2, PKD1L1, RNF217, SPAST, SLC17A7, DOK7, PPP4R4, LASP1, OSBPL5, COTL1, GARIN5A, ZFAT, RCAN3, SCN8A, SNAPC3, ZNF35, AHRR,
CLSTN3, C16orf95, MFSD8, AP3B2, ZNF322, MYH7B, S100A9, C1orf122, TMEM82, IGLC1, GPR19, FBXL19, TFF3, NBEA, VGLL4, CYC1, PROSER1, DRC1, ZNF268, PXDC1, STARD7, LMBR1L, ITPR1, EML1, AKAP12,
CAPN2, HIC1, CCR6, ZC2HC1A, CEP290, ODF4, SLC61A1, DLX1, CEP152, TTLL5, ARGLU1, TNFSF11, PITX2, HOMER1, PDE8A, MITF, RSBN1L, ADAM29, AKNA, PPP4R1, PSPH, DYNLT5, ERCC1, TENT4B, GPAT4,
WDR49, PRMT2IP, PRRG4, ZNF630, ACAT1, GATA3, PIGC, FAM204A, RNF41, SMAD5, BRD4, UBE2J1, SPTBN2, CLCN1, ARHGEF10, COL27A1, DISP2, TOMM20, RASSF5, EMC2, LSM5, HOOK3, CHRNA6, BATF, HMG20B,
USPL1, PDGFA, GNPTAB, HCN3, GNB5, CTSF, USP40, SRI, ZNF329, TMEM92, SUPT5H, RPAP3, ARB2A, SIRPA, THPO, GPAA1, SEC14L4, EBPL, CEP89, PTK2, KPTN, SEMA4D, SIGIRR, CFAP144, UCHL5,
SCAF1, PRDM15, TMEM106A, LPIN1, PER1, HIVEP1, STRADB, ABCA7, KBTBD7, JTB, TSPAN5, ARPC4-TTLL3, BTN3A1, RPL26L1, RFC2, EPS8, DCD, CERCAM, FAM111B, CHORDC1, ATP5MG, MTERF2, ME3, PIERCE1, ANKRD6,
LMO1, GPATCH8, TBC1D23, SCAP, CNDP2, ACP2, INKA2, ZNF513, FAM13B, EBNA1BP2, ITPRID2, URAD, NPY, PIGH, THUMPD2, TBC1D15, PIM2, GSE1, CYB5A, ZNF829, CCN1, NELFA, HIGD1A, IDH3B, TMEM255B,
PHAX, CFAP45, HPS4, MVD, TCEA1, ZC3H12A, FGF10, TACC2, TMEM65, SUMO4, PSMA8, CBX8, BCAR3, HSPBAP1, INO80E, MOB1B, COMMD1, DEPDC1B, PMEPA1, RAD52, INPP1, PLCG2, LEMD2, LSR, RHOC,
C15orf40, SLC25A18, LDLRAD3, ZXDC, NACAD, LARGE1, RNF220, GCC2, PAX4, KCNMA1, APOBEC3A, ATOSB, EVL, MARCHF6, PACC1, ARRB2, STRAP, RNF180, LAMC2, ASB18, CT62, CHRM4, ALG5, NOL3, LYSET,
HELB, RTTN, ARHGEF33, SUCLA2, BAZ2A, PKD2L2, ADCK2, BDNF, MFSD12, RHEB, CYB561D1, BUD31, LAT2, MAP3K7, LAMB3, RETREG1, COX11, YBX1, UTP20, RIOX2, ZNF620, RAB25, CRLF1, KCNJ18, RPS14,
SAV1, IGLV2-23, PSMD3, MPHOSPH10, NQO2, SCGB1D4, IGF2BP2, CHRNE, KLHL40, LEPROTL1, TTYH1, DIPK1A, IBA57, PRSS36, PECR, NIPAL3, FGL1, TBC1D8B, GFPT2, ATG14, TPCN1, MPST, LIN37, POLE, GNG7,
STON2, KIAA1614, SEPTIN8, SETBP1, PCDHA11, DSG2, FIBIN, HIPK1, PIGK, RHBDL2, GPR156, TRAK2, TCAF1, ZNF395, SLC35B4, AK1, FA2H, ZIK1, BSND, TMEM266, MCM7, FASTKD4, RUFY3, BEND5, TBPL1,
ZNF184, IKBKB, DHX58, ACYP2, NDUFAB1, TCF3, EPHA1, GALNT11, MGRN1, TFIP11, SEMA4A, DNAH12, FADS1, DTNB, ETNK1, KALRN, SLC44A2, CPEB3, HIPK2, CYYR1, UBA52, MRPL22, KHNYN, EPM2A, TPM4,
ORAI2, GPATCH1, ZNF571, ACP4, KIF22, NEK4, APEH, FAM199X, PDAP1, SF3B5, POLR3B, RANGAP1, ZSWIM4, AVL9, NXN, TMEM273, TEX38, C1QTNF1, DHRS7C, SEZ6L, FAH, STAT1, BCAT1, SCAMP2, ANGEL2,
RNGTT, ABCA13, TPTE, PLEKHM3, EFHC1, DNAJC5G, LHX2, MKRN2, ERVK3-1, ZNF764, OLFM3, RXRG, AFG2A, VTA1, LRFN2, AMMECR1, ACAD8, SGF29, GCN1, TMEM94, TOM1, PLCXD2, RNF168, BBS1, VAMP4,
RNF213, GREB1, LOC440313, PDE4C, VMA22, PAK1IP1, HYPK, MAGEB6B, DGLUCY, TUBA8, GFI1B, DCP1B, RERE, RIOK1, TNNT2, SF3B3, CD6, TAC1, TBC1D19, TESPA1, MDFI, ADAP2, NINJ2, FOXM1, BEND3,
POLR3A, DDX21, TLDC2, NCKAP5, TRIM35, STXBP4, TSPAN10, SLC35D1, SHBG, FAHD1, DENR, ZNF266, SLC35B1, APLN, CETP, MRPL47, MROH1, HINT1, DMTF1, LIPA, CCDC116, SLC28A2, UQCR11, ENPP7, DPH6,
LRP8, MOK, ADK, PAIP1, SLC29A1, PDIK1L, ATP13A2, GCSH, FCSK, PRKCQ, LSM8, MPND, NFATC4, ITGA2B, FMNL1, PKM, CALCA, EFCAB14, CYB5R3, DTWD2, NHLRC2, CTH, FLYWCH1, NLE1, ZFHX2,
PDXK, PCF11, KPRP, TRIM6, MYO1E, SON, NHERF4, RAD17, CARHSP1, GAREM2, FRMD1, POU2AF3, KLC4, SLC7A7, TRMO, IGSF22, PINK1, SYT7, CCDC28A, ARL4C, RUVBL2, RNPEPL1, ASZ1, C19orf81, WNT5B,
FHIP2B, INTS6, KPNA2, GABRA4, SLC2A8, TMEM265, PXMP2, PLPP3, WDR89, ZNF488, CDK2AP2, ST3GAL6, HTT, FUT3, CSF1, BLCAP, USP33, DNAJC24, TBCEL, WDR81, SLC25A26, NOL8, PABPC4, NDST1, NOVA2,
SLC39A9, COPS8, ACAT2, CHGB, DCAF13, LMAN1, UBE2Q1, INCA1, SPINT2, CEP57L1, EXOSC10, ATP1A1, BPNT2, SLC25A12, CRYAB, CD276, C5orf58, MAFA, LCP1, TSPOAP1, CDK16, TNS1, GDF1, TANC2, KDM6B,
ANGPTL6, DCTN3, KYAT1, RFX6, TMEM248, PGD, CAMK2A, MIA2, GBA1, ACOT8, TRPV3, CDH23, POGLUT3, CCDC34, COL6A3, DLG2, PTBP3, HADHB, TKTL2, CMTM8, MGAT4D, STX10, TWNK, THAP10, CLPP,
IFI35, LIMCH1, UNC45A, FBXL7, RPL18, AP1G2, APOC2, SLC6A15, KXD1, DUSP16, SHC2, UBR7, CA9, ARID1B, PRKCE, FHL3, MIPOL1, MCAM, FRMD5, VPS33A, ATG4A, CHRNB2, DLGAP5, BPIFB4, ZNF483
